# Ras small GTPase superfamily

Organism: Homo sapiens
Source: HGNC gene groups

The Ras superfamily is a protein superfamily of small GTPases, which are all related, to a degree, to the Ras protein subfamily (the key human members of which are KRAS, NRAS, and HRAS ).  There are more than a hundred proteins in the Ras superfamily. References: PMID:22270915.

ARF GTPase family (31):
- ARF1 (ARF GTPase 1)
- ARF3 (ARF GTPase 3)
- ARF4 (ARF GTPase 4)
- ARF5 (ARF GTPase 5)
- ARF6 (ARF GTPase 6)
- ARFRP1 (ARF related protein 1)
- ARL1 (ARF like GTPase 1)
- ARL10 (ARF like GTPase 10)
- ARL11 (ARF like GTPase 11)
- ARL13A (ARF like GTPase 13A)
- ARL13B (ARF like GTPase 13B)
- ARL14 (ARF like GTPase 14)
- ARL15 (ARF like GTPase 15)
- ARL16 (ARF like GTPase 16)
- ARL17A (ARF like GTPase 17A)
- ARL17B (ARF like GTPase 17B)
- ARL2 (ARF like GTPase 2)
- ARL3 (ARF like GTPase 3)
- ARL4A (ARF like GTPase 4A)
- ARL4C (ARF like GTPase 4C)
- ARL4D (ARF like GTPase 4D)
- ARL5A (ARF like GTPase 5A)
- ARL5B (ARF like GTPase 5B)
- ARL5C (ARF like GTPase 5C)
- ARL6 (ARF like GTPase 6)
- ARL8A (ARF like GTPase 8A)
- ARL8B (ARF like GTPase 8B)
- ARL9 (ARF like GTPase 9)
- SAR1A (secretion associated Ras related GTPase 1A)
- SAR1B (secretion associated Ras related GTPase 1B)
- TRIM23 (tripartite motif containing 23)

RAB, member RAS oncogene GTPases (RAB) (66):
- CRACR2A (calcium release activated channel regulator 2A)
- RAB10 (RAB10, member RAS oncogene family)
- RAB11A (RAB11A, member RAS oncogene family)
- RAB11B (RAB11B, member RAS oncogene family)
- RAB12 (RAB12, member RAS oncogene family)
- RAB13 (RAB13, member RAS oncogene family)
- RAB14 (RAB14, member RAS oncogene family)
- RAB15 (RAB15, member RAS oncogene family)
- RAB17 (RAB17, member RAS oncogene family)
- RAB18 (RAB18, member RAS oncogene family)
- RAB19 (RAB19, member RAS oncogene family)
- RAB1A (RAB1A, member RAS oncogene family)
- RAB1B (RAB1B, member RAS oncogene family)
- RAB1C (RAB1C, member RAS oncogene family (pseudogene))
- RAB20 (RAB20, member RAS oncogene family)
- RAB21 (RAB21, member RAS oncogene family)
- RAB22A (RAB22A, member RAS oncogene family)
- RAB23 (RAB23, member RAS oncogene family)
- RAB24 (RAB24, member RAS oncogene family)
- RAB25 (RAB25, member RAS oncogene family)
- RAB26 (RAB26, member RAS oncogene family)
- RAB27A (RAB27A, member RAS oncogene family)
- RAB27B (RAB27B, member RAS oncogene family)
- RAB28 (RAB28, member RAS oncogene family)
- RAB29 (RAB29, member RAS oncogene family)
- RAB2A (RAB2A, member RAS oncogene family)
- RAB2B (RAB2B, member RAS oncogene family)
- RAB30 (RAB30, member RAS oncogene family)
- RAB31 (RAB31, member RAS oncogene family)
- RAB32 (RAB32, member RAS oncogene family)
- RAB33A (RAB33A, member RAS oncogene family)
- RAB33B (RAB33B, member RAS oncogene family)
- RAB34 (RAB34, member RAS oncogene family)
- RAB35 (RAB35, member RAS oncogene family)
- RAB36 (RAB36, member RAS oncogene family)
- RAB37 (RAB37, member RAS oncogene family)
- RAB38 (RAB38, member RAS oncogene family)
- RAB39A (RAB39A, member RAS oncogene family)
- RAB39B (RAB39B, member RAS oncogene family)
- RAB3A (RAB3A, member RAS oncogene family)
- RAB3B (RAB3B, member RAS oncogene family)
- RAB3C (RAB3C, member RAS oncogene family)
- RAB3D (RAB3D, member RAS oncogene family)
- RAB40A (RAB40A, member RAS oncogene family)
- RAB40B (RAB40B, member RAS oncogene family)
- RAB40C (RAB40C, member RAS oncogene family)
- RAB41 (RAB41, member RAS oncogene family)
- RAB42 (RAB42, member RAS oncogene family)
- RAB43 (RAB43, member RAS oncogene family)
- RAB44 (RAB44, member RAS oncogene family)
- RAB4A (RAB4A, member RAS oncogene family)
- RAB4B (RAB4B, member RAS oncogene family)
- RAB5A (RAB5A, member RAS oncogene family)
- RAB5B (RAB5B, member RAS oncogene family)
- RAB5C (RAB5C, member RAS oncogene family)
- RAB6A (RAB6A, member RAS oncogene family)
- RAB6B (RAB6B, member RAS oncogene family)
- RAB6C (RAB6C, member RAS oncogene family)
- RAB6D (RAB6D, member RAS oncogene family)
- RAB7A (RAB7A, member RAS oncogene family)
- RAB7B (RAB7B, member RAS oncogene family)
- RAB8A (RAB8A, member RAS oncogene family)
- RAB8B (RAB8B, member RAS oncogene family)
- RAB9A (RAB9A, member RAS oncogene family)
- RAB9B (RAB9B, member RAS oncogene family)
- RASEF (RAS and EF-hand domain containing)

RAS type GTPase family (RAS) (35):
- DIRAS2 (DIRAS family GTPase 2)
- KRAS (KRas proto-oncogene, GTPase)
- REM1 (RRAD and GEM like GTPase 1)
- RASL10A (RAS like family 10 member A)
- RASL11B (RAS like family 11 member B)
- RIT1 (Ras like without CAAX 1)
- GEM (GTP binding protein overexpressed in skeletal muscle)
- RIT2 (Ras like without CAAX 2)
- DIRAS1 (DIRAS family GTPase 1)
- ERAS (ES cell expressed Ras)
- RALA (RAS like proto-oncogene A)
- DIRAS3 (DIRAS family GTPase 3)
- RAP2B (RAP2B, member of RAS oncogene family)
- RASL11A (RAS like family 11 member A)
- REM2 (RRAD and GEM like GTPase 2)
- RAP1A (RAP1A, member of RAS oncogene family)
- RRAS2 (RAS related 2)
- RHEBL1 (RHEB like 1)
- RAP2A (RAP2A, member of RAS oncogene family)
- RERGL (RERG like)
- RALB (RAS like proto-oncogene B)
- RAP1B (RAP1B, member of RAS oncogene family)
- HRAS (HRas proto-oncogene, GTPase)
- RHEB (Ras homolog, mTORC1 binding)
- MRAS (muscle RAS oncogene homolog)
- RASD2 (RASD family member 2)
- RERG (RAS like estrogen regulated growth inhibitor)
- RRAD (RRAD, Ras related glycolysis inhibitor and calcium channel regulator)
- RAP2C (RAP2C, member of RAS oncogene family)
- RRAS (RAS related)
- RASL12 (RAS like family 12)
- NRAS (NRAS proto-oncogene, GTPase)
- NKIRAS2 (NFKB inhibitor interacting Ras like 2)
- RASL10B (RAS like family 10 member B)
- NKIRAS1 (NFKB inhibitor interacting Ras like 1)

Rho family GTPases (RHO) (20):
- RHOG (ras homolog family member G)
- RHOBTB2 (Rho related BTB domain containing 2)
- RHOB (ras homolog family member B)
- RHOU (ras homolog family member U)
- RHOF (ras homolog family member F, filopodia associated)
- RND2 (Rho family GTPase 2)
- RAC2 (Rac family small GTPase 2)
- RHOA (ras homolog family member A)
- RHOQ (ras homolog family member Q)
- RND3 (Rho family GTPase 3)
- CDC42 (cell division cycle 42)
- RHOD (ras homolog family member D)
- RHOV (ras homolog family member V)
- RHOC (ras homolog family member C)
- RHOH (ras homolog family member H)
- RHOBTB1 (Rho related BTB domain containing 1)
- RAC1 (Rac family small GTPase 1)
- RAC3 (Rac family small GTPase 3)
- RND1 (Rho family GTPase 1)
- RHOJ (ras homolog family member J)

RAN family GTPases (RAN) (1):
RAN

Miro like atypical Rho GTPases (RHOT) (2):
RHOT2, RHOT1

RAB like GTPases (RABL) (6):
RABL2B IFT27 IFT22 RABL2A RABL3 RABL6

Ras related GTP binding proteins (RRAG) (4):
RRAGD, RRAGA, RRAGB, RRAGC

Identifier: HGNC group 358
Parent terms: subgroup of GTPases
Child terms with annotated genes: ARF GTPase family (31); RAB, member RAS oncogene GTPases (RAB) (66); RAS type GTPase family (RAS) (35); Rho family GTPases (RHO) (20); RAN family GTPases (RAN) (1); Miro like atypical Rho GTPases (RHOT) (2); RAB like GTPases (RABL) (6); Ras related GTP binding proteins (RRAG) (4)
